MLXIPL (MLX interacting protein like)
Homo sapiens, ChEA3 tissue library, skin

Content: genes co-expressed with the factor in samples of this tissue

Co-expressed genes (300):
STRC, BCL2L14, CFAP97D1, ACSL6, MYT1L, CTD-2521M24.4, CTRC, ATP1A4, MAST1, LILRA2, HCAR1, ZFR2, FLJ42102, CYP3A43, AP006285.1, AP006285.2, MEFV, CABP4, LRRD1, PTCHD1, SPMIP5, CRX, ANKRD62, PRSS40A, KCNA7,
TMEM130, MKRN9P, C5AR2, LDHBP1, RP11-515E23.1, RHBG, CD33, DGKB, AC110926.4, ZIM3, ADAM29, GABRG3, PCDH11Y, SULT2A1, NLRP12, CATSPERG, ZDHHC8BP, TMEM213, RP11-566K19.12, SLC26A8, CCDC198, ZBTB8B, YWHAQP5, NYAP2, FRRS1L,
IL40, GRM7, SPIB, ACOXL, TCF23, CEACAM8, PDCD6IPP2, SVOP, NIM1K, TMEM236, TRPM8, ZNF620, SLC36A3, SLC14A2, TMEM266, SLC28A2, CDC20B, SLC22A9, AC105339.1, GFI1B, DOCK8-AS1, CTCFL, PNLIPRP1, MDS2, CDH17,
RPS6P20, STMND1, CTB-134H23.3, RP5-961K14.2, SCN3B, ZNF556, HAMP, MRPS17P1, SMIM31, ATP6V0D2, KCTD19, FCAR, ST8SIA5, AL354828.1, CEACAM22P, MAS1, RSPH10B2, ZNF969P, AARD, E2F3P2, CSTL1, RP13-198D9.4, SV2C, PRR19, BCL2L15,
RP11-307A17.2, F2RL3, MTND4P30, SYP, BSND, ADGRD2, CYP1A2, CDH7, VENTXP4, CFAP74, CLNK, RP11-809N15.3, RP11-231P20.2, RP11-229P13.2, ZBTB3, ONECUT3, VSIG1, PSPN, CTC-543D15.1, SLC5A5, SLC7A9, CD300LG, PDE4C, POLN, OR51E2,
RBM22P2, HSPE1P10, RP11-169L17.3, CATIP, CLEC4M, RP11-570L14.1, SH2D6, TRIM73, CFAP107, LILRB1, IYD, LINC03042, GP2, ZNF835, SLC52A1, HMGB1P39, SAG, FAM153CP, AC016712.1, SIGLEC11, SCN11A, MRO, SCIMP, AGBL4, MRLN,
NCMAP, SLC25A33, RP11-124D2.7, AC016582.2, LAT2, PDZD7, SWSAP1, SEPTIN14, ZNF843, AC156455.2, ADRA1A, SLC36A2, UNGP1, CD22, DMBT1L1, IZUMO1, DIRAS2, RP11-208P4.1, CYP17A1, HYAL4, GOLGA6L22, PTGES3L, RP11-382D8.5, RP11-586D19.1, FFAR4,
ZNF321P, MTCO1P25, RP11-288E14.2, AQP6, IAPP, AMD1P4, IZUMO2, SIGLEC8, KBTBD12, ZNF19, ANKLE1, TLCD3B, TRMT10B, ZNF382, RP11-44F14.1, TMEM105, HAP1, DAND5, CHRNB4, CCDC62, RP11-551L14.4, NPFFR1, AC009967.3, NLRP8, AKR1D1,
PRR27, RP1L1, AC005176.2, KIF6, ASB18, CCDC27, ZNF713, KCNK3, BEND2, CPAMD8, SLAMF6, CYP8B1, DACT3, MOBP, RP11-77H9.1, IL12RB1, EPHA10, ABHD1, MSANTD1, SLC30A2, GRM6, SYT5, ZNF396, KLB, ANGPT4,
NR1I3, AC111200.2, DRC12, SLC13A5, ZNF716, FCRL2, RP4-701O16.5, CIROZ, MORN3, KLF2P4, RP11-483G21.3, CTD-2542C24.2, RPS20P22, OR13I1P, NWD1, AC010886.2, SLC11A1, FABP2, PPP5D1P, AC063976.7, OLA1P2, TMEM78, USHBP1, NOS2P3, INGX,
RP11-270M14.1, TMEM38A, RP11-820K3.3, LGSN, RP11-617J18.1, ZNF169, LY9, CHRNA7, SLIRP-OT1, COX6B2, TPTE2P2, WNT9B, EXD1, HSCB, ELOCP33, KCP, ZNF567, OLA1P3, DRC8, SNTG1, OTOA, HSD17B13, FAM227A, PLEKHD1, C2orf81,
C1orf167, LRTM1, PLA2G2C, ZNF385C, NMUR1, A1BG, BTNL9, WDR31, RP11-153I24.5, AGBL1, RP11-624J6.2, RP11-804M7.1, WDR93, CELA2A, KCNG4, AL354828.2, NUGGC, OTUD6A, SHH, RP13-130D24.1, HOGA1, CREG2, DNAJC22, SYT17, GSTT4
